# Rifampicin

Organism: Homo sapiens
Source: DSigDB
Evidence: ChEMBL activity

Targets (6):
- CYP1A2 (cytochrome P450 family 1 subfamily A member 2)
- CYP2C19 (cytochrome P450 family 2 subfamily C member 19)
- CYP2C9 (cytochrome P450 family 2 subfamily C member 9)
- CYP2D6 (cytochrome P450 family 2 subfamily D member 6 (gene/pseudogene))
- CYP3A4 (cytochrome P450 family 3 subfamily A member 4)
- NR1I2 (nuclear receptor subfamily 1 group I member 2)
